Organism: Drosophila melanogaster
Source: FlyBase phenotype annotations (phenotypic class, or the anatomical structure affected)

Genes whose perturbation gives this phenotype (6):
- mbc (myoblast city): mbc<C1> PMID:11744371
- hkb (huckebein): hkb<gurt> PMID:19463947
- twi (twist): twi<ey53> PMID:10457009
- sns (sticks and stones): sns<23> PMID:11744371; sns<2> PMID:11744371
- byn (brachyenteron): byn<5> PMID:10457009
- AMPKalpha (AMP-activated protein kinase alpha subunit): AMPKα<Δ39> PMID:20478298

Phenotype: circular intestinal visceral muscle fiber
Circular fiber of the intestinal visceral muscle.
Identifier: FBbt:00005072
Synonyms: circular visceral muscle fibers
Parent terms: is a visceral muscle fiber
